# larval terminal filament cell

Organism: Drosophila melanogaster
Source: Alliance of Genome Resources curated wild-type expression

Larval cell that is present in the late third instar ovary, these cells are the precursors of the terminal filament cells of the adult ovary.

Genes expressed here (2):
- ths (thisbe): (wandering third instar larval stage, in situ reporter) PMID:25958090
- Lmx1a (LIM homeobox transcription factor 1 alpha): (wandering third instar larval stage, in situ reporter) PMID:29615466

Identifier: FBbt:00048545
Synonyms: TF
Parent terms: is a somatic precursor cell; is a female-specific anatomical entity; part of larval ovary
